Disease: autosomal dominant hypophosphatemic rickets
Species: Mus musculus
Database: Alliance of Genome Resources disease annotations
Description: A rickets characterized by low levels of serum phosphate and elevated levels of ALP and phosphaturia and that has material basis in autosomal dominant inheritance.
Identifier: DOID:0050948
Synonyms: ADHR; autosomal dominant hypophosphatemia; hypophosphatemic rickets, dominant; vitamin D-resistant rickets, autosomal dominant
Parent terms: is a autosomal dominant disease; is a Familial Hypophosphatemic Rickets
Evidence codes: IEA electronic annotation; TAS traceable author statement

Associated genes (1):
- Fgf23 (fibroblast growth factor 23): implicated, TAS (Fgf23<tm1.1Kew>) PMID:22006328 | implicated via orthology, IEA based on FGF23 (Hsa)
